YY1AP1
Homo sapiens, miEAA, miRTarBase mature

microRNAs (4):
hsa-miR-375-3p, hsa-miR-132-3p, hsa-miR-16-5p, hsa-miR-222-3p
